GO term: positive regulation of termination of RNA polymerase II transcription, poly(A)-coupled
Species: Gallus gallus
Database: Gene Ontology annotations
Description: Any process that activates or increases the frequency, rate or extent of termination of RNA polymerase II transcription, poly(A)-coupled.
Identifier: GO:2000806
Parent terms: is a positive regulation of termination of RNA polymerase II transcription; is a regulation of termination of RNA polymerase II transcription, poly(A)-coupled
Regulates: positively regulates termination of RNA polymerase II transcription, poly(A)-coupled
Aspect: biological process
Evidence codes: IEA electronic annotation

Genes annotated directly (2):
- SETX (senataxin): involved in, IEA
- PPP1CA (protein phosphatase 1 catalytic subunit alpha): involved in, IEA
